GO term: ATAC complex
Species: Rattus norvegicus
Database: Gene Ontology annotations
Description: A chromatin remodeling complex that regulates transcription via acetylation primarily of nucleosomal histones H3 and possibly H4. Shares the histone acetylation (HAT) module of GCN5/PCAF-ADA2-ADA3-SGF29 (or orthologs) with the related SAGA complex (GO:0000124). Contains HAT subunits GCN5 or PCAF in a mutually exclusive manner. In addition to the HAT module contains DR1/NC2B, KAT14, MBIP, WDR5, YEATS2 and ZZZ3 or orthologs. Also regulates the activity of non-histone targets and orchestrates mitotic progression by regulating Cyclin A degradation through acetylation.
Identifier: GO:0140672
Synonyms: Ada two A containing complex; Ada Two-A containing complex; Ada-Two-A-containing complex; ADA2A-containing complex; G-ATAC complex; KAT2A-containing ATAC complex
Parent terms: is a SAGA-type complex
Aspect: cellular component
Evidence codes: IBA biological aspect of ancestor; IEA electronic annotation; ISO sequence orthology; ISS sequence or structural similarity

Genes annotated directly (7):
- Kat2a (lysine acetyltransferase 2A): part of, IBA; IEA; ISO
- Kat2b (lysine acetyltransferase 2B): part of, IBA; IEA; ISO
- Pole3 (DNA polymerase epsilon 3, accessory subunit): part of, ISO
- Pole4 (DNA polymerase epsilon 4, accessory subunit): part of, ISO
- Sgf29 (SAGA complex associated factor 29): part of, ISS; IEA; ISO
- Wdr5 (WD repeat domain 5): part of, ISO
- Yeats2 (YEATS domain containing 2): part of, IBA; IEA; ISO

Genes annotated directly: part of, IEA; ISO (7):
Dr1, Kat14, Map3k7, Mbip, Tada2a, Tada3, Zzz3
